secondary active monocarboxylate transmembrane transporter activity
Rattus norvegicus, Gene Ontology annotations

Catalysis of the movement of a monocarboxylate, any compound containing a single carboxyl group (COOH or COO-), by uniport, symport or antiport across a membrane by a carrier-mediated mechanism.

Identifier: GO:0015355
Parent terms: is a secondary active transmembrane transporter activity; is a carboxylic acid transmembrane transporter activity
Child terms with annotated genes: gamma-aminobutyric acid:sodium:chloride symporter activity (6); bile acid:sodium symporter activity (6); gamma-aminobutyric acid:proton symporter activity (2); lactate:proton symporter activity (2); gamma-aminobutyric acid:proton antiporter activity (1)
Aspect: molecular function
Evidence codes: IEA electronic annotation; TAS traceable author statement

Genes annotated directly (2):
- Slc16a3 (solute carrier family 16 member 3): enables, IEA
- Slc16a8 (solute carrier family 16 member 8): enables, TAS PMID:9841555; IEA

Further genes annotated to more specific terms (16):
Slc6a13, Slc10a2, Slc10a1, Slc6a8, Slc36a2, Slc6a1, Slc32a1, Slc10a5, Slc6a12, Slc10a6, Slc10a4, Slc10a3, Slc36a1, Slc6a6, Slc6a11, Slc16a1
